# relaxin

Organism: Homo sapiens
Source: Harmonizome dataset GeneRIF Biological Term Annotations
Set type: biological term
Association: gene-biological term associations from literature-supported statements describing functions of genes
Measurement: association by literature curation

Genes (26):
AR, CXCL8, FBN1, FBN2, GPHA2, IGF2, IL1B, IL6, INS, MMP2, MMP9, NOS2, NR3C1, PPARG, PRKCZ, RLN1, RLN2, RLN3, RXFP1, RXFP2, RXFP3, S100A4, SULT2B1, TGFB1, TIMP1,
TNF
